Organism: Mus musculus
Source: miEAA, miRWalk Pathways mature

microRNAs (6):
- mmu-miR-124-3p
- mmu-miR-34b-5p
- mmu-miR-122-5p
- mmu-miR-362-5p
- mmu-miR-140-5p
- mmu-miR-30e-5p

microRNA set: mmu00260 Glycine serine and threonine metabolism
